Disease: congenital hypothyroidism
Species: Saccharomyces cerevisiae S288C
Database: Alliance of Genome Resources disease annotations
Description: A hypothyroidism that is present at birth.
Identifier: DOID:0050328
Synonyms: congenital myxedema; Cretinism; Endemic Cretinism; Fetal Iodine Deficiency Disorder
Parent terms: is a physical disorder; is a hypothyroidism; is a Dwarfism; is a Endocrine Bone Diseases
Child terms with annotated genes: Ohdo syndrome, SBBYS variant (1); familial thyroid dyshormonogenesis (6); Congenital Nongoitrous Hypothyroidism (1)
Evidence codes: IEA electronic annotation

Associated genes (8):
- FKH1 (forkhead family transcription factor FKH1): implicated via orthology, IEA based on Foxe1 (Mmu)
- AIM14 (putative metalloreductase): implicated via orthology, IEA based on DUOX2 (Hsa), Duox2 (Mmu)
- ATP7 (F1F0 ATP synthase subunit d): marker via orthology, IEA based on Atp5pd (Rno)
- FRE8 (putative ferric-chelate reductase): implicated via orthology, IEA based on DUOX2 (Hsa), Duox2 (Mmu)
- FRE5 (putative ferric-chelate reductase): implicated via orthology, IEA based on DUOX2 (Hsa)
- ARC15 (Arc15p): marker via orthology, IEA based on Arpc5 (Rno)
- ZWF1 (glucose-6-phosphate dehydrogenase): marker via orthology, IEA based on G6pd (Rno)
- DUR3 (Dur3p): implicated via orthology, IEA based on SLC5A5 (Hsa)

Further genes annotated to more specific terms (3):
SIF2, SAS3, YPR003C
